Transcription factor: GSC (goosecoid homeobox)
Species: Homo sapiens
Database: ChEA3 tissue library, cervix
Content: genes co-expressed with the factor in samples of this tissue

Co-expressed genes (300):
HOXD13, COL1A2, PURG, LRCH2, SERP2, MAGED4B, MAGED4, RBM24, AC026369.1, MTCL3, FGF7, DCN, HSD17B14, METTL24, WNT2, RET, COL14A1, RNF144A, PRRX1, TMEFF1, ZNF502, PLPP4, MMP2, VAT1L, FNDC4,
COL24A1, HOXD12, PCDHGA3, C1S, SPHKAP, CTSK, WT1, HEPH, STON1, TMEM150C, GSTA4, LUM, SNAP91, FAM162B, PLAAT5, PWWP3B, PCDHGB7, CPXM1, CTSO, DIXDC1, SPON2, PCDHGB4, CDO1, PCDHA6, PCDHB3,
DOK5, LOC100421166, SELENOP, CYBRD1, COL6A3, RAB9B, HFM1, PAMR1, KCND2, CNRIP1, CEMIP, PCDHA3, GNG8, NLGN1, GTF2IP4, TMOD1, BRINP1, C1R, FAM131B, PCDHB5, JAM3, EMILIN1, MAP1A, ANGPTL2, TBC1D3E,
PCDHGA12, C1QTNF5, NIPAL2, GPC6, PCDHA7, SERPINF1, SNX9, SFRP1, ALDH1A1, TMSB15A, LIMS4, MXRA8, TCEAL2, H2BW2, EVX2, MAGEH1, RP11-798K23.5, TPST1, FAP, XG, TCEAL7, NDN, CALD1, PAM, CD248,
RXFP1, GPNMB, BCL2L10, RSPO1, OLFML3, ADAM33, ABCA6, DCAF12L2, PDGFRA, SLC2A10, AKAP19, GJA1, AMOT, TMEM35A, EFEMP2, GNA14, ZNF454, KCNK2, PROS1, PCDHGB2, LRRC66, SLC40A1, PTGDR, TMEM200A, MAN1A1,
RP11-703I16.3, C14orf132, RBMXP4, NAP1L3, COL6A2, TACR3, FAM20A, APPL2, SGIP1, CCDC178, TMEM132D, TMEM215, THBS2, IRS1, CXCL12, CTHRC1, PTGFR, PCDHGA11, CLIP3, B3GALNT2P1, ITM2B, CNTNAP3P1, TIMP2, GPRASP2, HOXA13,
MAPK10, ZNF711, TMEM204, FMOD, LL0XNC01-240C2.1, PDZRN3, ISLR, HSPB2, PCDHB7, KANK2, DPP4, NEFM, RAB23, DACT1, C8orf48, MICU3, RP11-578F21.10, TMEM252, CATSPERT, ACSS3, TAC1, POMC, CORO2B, ATP5PBP5, AEBP1,
SOBP, SERPING1, SLC7A8, AXIN2, PKD2, MEDAG, MIMS2, WBP1L, ZEB1, CDH11, LRFN5, THY1, MAP6, LRRN1, PKIG, SMPDL3A, FAM90A11, CYS1, RND3, TENM4, MDK, CLDN23, ADAMTS7, PCDHA2, DIRC1,
PCDHGA4, PDGFD, MGP, HSPB6, FBLN1, ANPEP, RP11-974F13.1, PTGER2, XPNPEP2, PTN, COL6A1, USP9YP21, ADAM23, FRZB, LRRN4CL, SERINC1, EDA2R, MFGE8, RHOQ, HYDIN2, LPAR1, CYP39A1, PBXIP1, LRRC17, SALL1,
CLIC4, MAP1B, BNC2, MAGED1, MAF, RFX8, PTGES3P1, SLC26A10P, CNTN6, RP11-1180F24.1, CDH13, EVA1B, EPS8, STMN2, APBB1, CAPN6, MYZAP, LAYN, GTF2A1L, PCDHA8, SOX4, KIF3C, NR0B1, MASP1, RSPO2,
RHOJ, PCDHGA2, FGF20, ZNF853, WIPI1, GRIA3, ID4, SYT11, TFAP2D, PALLD, RP11-137N23.1, ZMAT4, BEND6, RP13-565O16.2, ARMCX1, ZMYND12, KIDINS220, C19orf18, MITF, ST8SIA2, TEK, SPOCK1, OR13E1P, PNMA8B, HPSE2,
UBE2D3P3, RNF11, BEX4, POSTN, NPR2, SPATA18, SYNDIG1, ZNF521, FAM114A1, ZIM2, DNAI3, CRHR1, IL17RD, MFAP4, SLC2A12, ALDH1A2, HGF, RASSF3, ABCA9, FOXO1, SRPX2, ASTN1, CNTN4, ADCY8, NPTX2
